Organism: Macaca mulatta
Source: Gene Ontology annotations
Aspect: biological process
Evidence codes: IBA biological aspect of ancestor; IEA electronic annotation

Genes annotated directly (1):
- TCIM (transcriptional and immune response regulator): involved in, IBA; IEA

GO term: endothelial cell activation involved in immune response
A change in the morphology or behavior of an endothelial cell resulting from exposure to an activating factor such as a cellular or soluble ligand, leading to the initiation or perpetuation of an immune response.
Identifier: GO:0002264
Parent terms: is a cell activation involved in immune response; is a endothelial cell activation
